# carbohydrate phosphorylation (GO:0046835)

Organism: Mus musculus
Source: miEAA, GO Annotations indirect mature

microRNAs (30):
- mmu-miR-15a-5p
- mmu-miR-15b-5p
- mmu-miR-16-5p
- mmu-miR-181b-5p
- mmu-miR-1843a-3p
- mmu-miR-1906
- mmu-miR-1907
- mmu-miR-1929-5p
- mmu-miR-195a-5p
- mmu-miR-1969
- mmu-miR-223-3p
- mmu-miR-24-3p
- mmu-miR-3106-5p
- mmu-miR-322-5p
- mmu-miR-324-3p
- mmu-miR-329-3p
- mmu-miR-340-5p
- mmu-miR-344-3p
- mmu-miR-344c-3p
- mmu-miR-344f-5p
- mmu-miR-362-3p
- mmu-miR-377-3p
- mmu-miR-384-3p
- mmu-miR-466f-3p
- mmu-miR-466i-3p
- mmu-miR-466m-3p
- mmu-miR-466o-3p
- mmu-miR-497a-5p
- mmu-miR-5110
- mmu-miR-677-5p
